# positive regulation of cardiac muscle cell apoptotic process

Organism: Homo sapiens
Source: Gene Ontology annotations
Aspect: biological process
Evidence codes: IDA direct assay; IEA electronic annotation; ISS sequence or structural similarity

Any process that increases the rate or extent of cardiac cell apoptotic process, a form of programmed cell death induced by external or internal signals that trigger the activity of proteolytic caspases whose actions dismantle a cardiac muscle cell and result in its death.

Genes annotated directly (10):
- ADRB1 (adrenoceptor beta 1): involved in, ISS; IEA
- LTK (leukocyte receptor tyrosine kinase): involved in, IDA PMID:10445845
- ADRB2 (adrenoceptor beta 2): involved in, ISS; IEA
- MIR17 (microRNA 17): involved in, ISS (part of cellular response to oxidative stress)
- CAMK2D (calcium/calmodulin dependent protein kinase II delta): involved in, ISS (part of cellular response to calcium ion)
- MIR34A (microRNA 34a): involved in, IDA PMID:23426265
- MIR195 (microRNA 195): involved in, ISS (occurs in neonate stage; part of cellular response to hyperoxia)
- MIR320A (microRNA 320a): involved in, ISS
- MIR16-1 (microRNA 16-1): involved in, ISS (occurs in neonate stage; part of cellular response to hyperoxia)
- CAMK2A (calcium/calmodulin dependent protein kinase II alpha): involved in, ISS

Genes annotated directly: involved in, IEA (6):
ADCY10, CAPN2, POU4F2, SMAD4, BNIP3, PTPN1

Identifier: GO:0010666
Parent terms: is a positive regulation of striated muscle cell apoptotic process; is a regulation of cardiac muscle cell apoptotic process
Regulates: positively regulates cardiac muscle cell apoptotic process
